Organism: Homo sapiens
Source: Harmonizome dataset GO Molecular Function Annotations 2025
Set type: molecular function
Association: gene-molecular function associations from curated gene annotations
Measurement: association by literature curation

Genes (47):
STX8, STXBP5L, DAPK1, SNAP23, UNC13C, BAIAP3, ABCA1, STXBP2, SNPH, PRRT2, VAMP3, PTPN2, VPS18, VAMP8, SNAP29, UNC13B, VPS54, NAPB, SYT1, TMED9, STXBP5, CACNA1A, STXBP1, STX6, VPS52,
SNAP47, STX16, VAMP2, ABL1, BLOC1S6, VAMP1, SCFD1, SNAP25, RAB11A, NSF, SYT6, STX10, VPS11, UNC13A, STXBP4, LRRK2, GOLGA2, NAPSA, NAPG, STXBP3, STX7, TMED10

Set: syntaxin binding
Interacting selectively and non-covalently with a syntaxin, a SNAP receptor involved in the docking of synaptic vesicles at the presynaptic zone of a synapse. (Gene Ontology, GO_0019905)
Link: http://amigo.geneontology.org/amigo/term/GO:0019905
